# RUNX2 (RUNX family transcription factor 2) (part 1 of 4)

Organism: Homo sapiens
Source: TFLink, small- and large-scale evidence

Targets (13532):
SLC35E3, ARHGAP32, FLNB, TXNRD3, USF2, PGS1, USP54, TAOK1, RNF207, AATF, RPS29, ID1, CIAO1, OAS1, CFAP206, ENC1, ITGA2, FNTA, NBN, LRRC52, ARFRP1, DCLK2, CPAMD8, TDRD1, TIGD2,
MAB21L3, MARS2, MOSPD1, KDM5C, KCNS3, CHRD, ARID3B, TST, HDHD3, LAMB3, FAAP24, RBM12B, VOPP1, B3GLCT, CCDC42, FOXK2, SRRM2, TRPC4, IDE, ABRAXAS2, CYB561D1, PAK2, GLS, BNIP3L, INPP5F,
RAP2B, OVOL2, TLR1, ZNF284, APBB2, NME3, LRMDA, FUNDC2, CBFA2T2, NUP205, ZER1, NSA2, AK9, CKAP2L, ZCCHC10, TUBA1B, MLF2, DCAF7, LACC1, CHMP4B, ABCA12, TMEM86A, NEBL, TRIM41, HSPA6,
CENPN, PALS2, GNL3, FBXO7, DUS4L, C6orf62, BANF1, CHCHD10, TTLL4, TPST1, MMGT1, CREG1, TRAC, LAMA5, RFT1, MRPS34, AKIRIN2, CHIC2, NAP1L1, HPS4, TM9SF1, PAMR1, NEIL1, KLHL13, CBX3,
BRSK2, UBE2R2, ATG13, PAWR, POLI, ROBO4, FAM131A, ZNF638, TTLL3, DZIP1, SEPTIN9, ZNF367, HTR7, ZNF283, PDE6G, SCN8A, MRPL43, PPM1B, SLC2A6, BRMS1L, FOLR3, ZKSCAN2, LIM2, TBC1D19, HNRNPDL,
FAR1, KMT2E, RHOF, CYP20A1, NPAS1, COIL, SRSF5, EAF1, COMMD4, CTF1, FDPS, GULP1, LGMN, SLN, PEX1, LCE1E, ADGRE3, CRYZ, SCAND1, UBE2F-SCLY, FST, SLAMF9, LHX4, CCT3, AP4M1,
TMEM187, LASP1, TTC23L, HAS3, PAQR3, TREM1, NUP54, EMC7, ALPL, CPEB3, POLR3B, MTERF2, CDH24, ANO6, EIF3H, SCML1, TMEM65, CSNK1D, KIAA1755, ATPSCKMT, SAP30, PROSER1, DYNC2H1, AP3M2, FOXD1,
MRPS18A, SLC16A6, FDFT1, TATDN1, ZBED3, TTLL6, IFT43, SMPDL3A, NACAD, PCDHB8, KLK14, CRYBA4, ANKRD24, TOB2, MAPKAPK5, RNF41, C1orf198, AP3B2, SCYL3, ZNRF3, KPNA3, BRD8, CHMP1A, GOLGA7B, ATP6V1H,
DDX6, SLC1A4, PORCN, RCBTB1, TRIM11, CCDC63, RPS16, AKNAD1, ZBTB1, FKBP5, MAK, SF3A1, CAD, MYO15A, PPIP5K2, DERL1, MRI1, PQBP1, AMOT, ABCE1, ACTR2, CCDC38, SMC2, ODAD4, CPNE8,
CELF2, ZFTA, PI4K2A, CIMAP1C, TEF, ROR1, R3HCC1L, PAIP2, CSGALNACT2, PRMT8, COA1, CDKL3, RAD52, NRROS, ALOX5, ZSWIM1, LCE3A, ZMYM6, RGS20, CHST3, IFT70B, NT5C2, UFD1, CWF19L1, KNOP1,
U2AF1L4, PLCD3, KDM1B, SUPV3L1, ANKRD9, FRAS1, TMEM131L, SRPX, EPS15L1, NECTIN4, OXR1, COG5, CNOT6, DAPL1, SLC32A1, SERTAD4, DLX5, LYRM4, CXCR4, PSMD9, CMYA5, DDX27, EWSR1, FMC1, ZNF596,
PPAT, TMEM9, CRACD, C3orf52, VKORC1, ERF, ZNF106, ROCK1, HIGD2B, UPK2, DBF4B, REL, UNC13A, TXNDC9, INKA1, CIB1, ZNF205, DIPK2A, ZNF484, SIGMAR1, IL10RA, PKP2, CCNL1, ST8SIA1, GPR108,
CENPA, BCAP31, NCOA6, RNF213, PNMA1, EIF2S2, SLC25A27, MIER1, SRGAP3, SS18L1, ZNF649, CCDC88B, COPZ2, THOC1, PDGFC, BMP1, RFWD3, GKAP1, HEATR5B, CPNE7, MFSD2A, MAPK9, SMYD2, SEPTIN2, UBQLN4,
KIF1B, CREB3, COX20, NELFCD, LYPLA1, CRYBB1, MSRB3, NAA10, HERPUD2, HERC3, ZNF23, SETDB2, CKB, MED12L, NOL7, EEF1AKMT3, TXNDC5, ABCC9, QTGAL, WWC2, METTL27, NDUFV2, FAM131C, HOXD12, VIPAS39,
CCNL2, PRMT5, DDAH2, AMH, GALNT12, CLN6, SF1, ZP3, TUSC3, DYRK2, DDX23, MMUT, CTDP1, PFKP, CWC25, EMC4, PROX1, VASH2, UQCRB, PSMG2, ATPAF1, TRIM32, SIRT3, PSMD3, CNTN5,
UNC119B, PFN4, LRFN2, THSD4, DIABLO, PYROXD1, PHETA2, ANAPC4, TDRD6, MESP2, RAC3, DNAH11, DHX15, DCLRE1B, IRF2BP1, HPSE, MYCL, MAGOH, THAP9, LGALS3, MX2, MITF, DAAM1, ID4, VRK1,
SGK3, GPR160, COL3A1, MYORG, RSRC2, RNF114, TECPR1, GNG7, ELF1, APPL1, ZC2HC1A, GPR148, FAM120B, PGK1, DPYSL4, HHIP, ETFDH, CCNH, RUFY4, COPS3, WDR27, MPND, EPHA3, GET4, TRAPPC2,
SLC11A1, IQCK, CDC50B, BCORL1, CLU, NOC2L, GPN3, TMC3, CCNDBP1, TNFRSF10A, RAD50, TNFAIP1, NPW, RNF11, EIF2B2, DHRS9, AMMECR1, CMC4, TRIT1, SUB1, NLE1, PGAP2, COMMD10, TMEM127, STOML1,
ADD1, CEP152, PDZD9, CRY2, ST7, BRF2, EIF4A2, COQ3, NUF2, RCHY1, WDR44, DMPK, PGM1, FBXO36, CREB3L4, HEATR6, BAIAP2L1, DPP8, NSMAF, RPL9, FHL1, LOC730098, GSDME, WASF3, WDR97,
C6orf15, NF1, MAPK14, ADRA1B, USP20, CDK5RAP1, DOT1L, FOXM1, BRD9, CLDN16, PDCD11, FHIP1A, KCNC1, SVIP, PAK1, VLDLR, RIBC2, MTG2, MIER2, BRMS1, C11orf86, HDAC4, ATP1B2, ARHGEF11, UBE3A,
GRAMD1A, ADGRL2, PLA2G7, ANKRD65, DHX29, PUS7, MYL6B, FZD2, ACTR8, IL2RB, CFAP144, RRAGD, CAMSAP2, KCNA10, CFI, TBC1D13, NCOA4, CRIP2, FYCO1, CENPS, FOXN3, COX19, CUTC, SLIRP-OT1, ILKAP,
MTCH1, KIF25, NCKAP1, DDX41, CHAD, EFS, PELI3, NIBAN2, ACAT1, MRPL40, PKP4, BCAR1, CNTD1, PRIM2, ETFB, KLHL36, CNGA1, TTC39A, RRP12, ERGIC2, GPR37, TSPEAR, FTCDNL1, CTSB, KANSL1,
DUS1L, CYP2B6, NUBP2, COPZ1, SOCS7, MYADM, TRAPPC14, SNIP1, TRAJ59, GON7, STBD1, IL17RD, PRRC2A, CFB, FBXW4, PPIL3, OMG, KPNA7, AREL1, ZNF69, HMBS, ARL14, SPRED3, ZNF230, PARS2,
SLC24A4, ATP2A3, SP5, MRPL30, TRAPPC5, BEST1, PRXL2A, REEP3, UNKL, SEC62, INPP5J, CSF3, EPPK1, RCAN1, CD302, PCDH12, PPP1R3B, C16orf46, NSMF, UEVLD, LMO7DN, MRPL21, SLC10A3, FBLN2, MISO1,
BMP3, CLDN11, RSAD1, NBL1, KCNS1, LRRC56, PNN, AZI2, GPR107, ME2, KANK1, SNX12, CAPZA1, TSHZ2, RAD51B, SET, RHOG, RNF122, RUFY3, ATG4A, EHD1, MYO7A, CCDC24, HS3ST5, PACRGL,
SFT2D2, NCEH1, TCAF1, PHF2, PFDN2, SLC38A12, ZNF563, ATN1, HSPD1, ZNF91, ITIH4, NR1H4, DNAH5, HAND2, EXOSC10, PRDM2, MRPS23, MAPK15, STK11, MGAT4A, NMRAL1, MEDAG, NDUFB9, SSMEM1, EIF4A1,
SH2D4A, VAMP4, CLTCL1, MSH5, TSPAN13, SLC13A2, CGB3, SPAG4, MMP24, LHX6, C12orf60, ALDOA, IL32, SIK3, ZSCAN9, HIF1A, CFAP43, RCAN2, APEH, MED19, CFAP263, KRIT1, B9D2, BCAS1, ZSWIM8,
CDC14A, MANSC1, SF3A2, HSPBAP1, LYRM1, INO80D, NEDD4, VPS37A, FOSL2, ZNF207, WBP1L, TULP3, MTNR1B, ABHD6, ZNF524, CDK16, ALDH9A1, PLEKHA8, SIRT2, UBXN10, PCGF5, CDC27, MAP3K8, CMBL, ENOPH1,
ABCA2, MIEF1, CASP1, C8orf82, CSNK2A1, PSME3IP1, YTHDF3, IGF1R, ZNF707, BKGD, SLC9A7, CDR2, TMEM25, CANX, TOR1B, ABCC4, KIF18B, PFAS, FBXO42, RB1, SNAPC2, FAM149A, PPID, MIMS1, WASF2,
RTP3, MYCN, ACRBP, MAPK13, MRPL27, PDE2A, GRIN1, COQ9, PIMREG, CRAT, UXS1, APOBEC3H, FAR2, LRTM1, UBE2O, OSBPL9, RIC8B, CRB1, TBC1D30, FANCD2, ATP2C2, SHCBP1L, TRIM45, SCN4B, CPEB4,
MRPL46, LOXL4, TIMM23, ZNF808, RAF1, FUT7, SNX2, TGIF1, CEP295, TLR4, GPANK1, TAB2, TNK2, SEM1, MAP4K5, ALG5, IGHD5-12, FAU, HAUS8, ZSCAN26, CWF19L2, GPLD1, NOTCH3, RARS1, TM9SF3,
DENND6A, ZNF687, PHLDA2, HOXA5, CBR1, ZFYVE28, PARD3B, GLS2, XAGE2, MRPS6, PCMTD1, UXT, TENT4A, RPL3L, ACO1, TPI1, PIGZ, POU3F2, UBA1, TRAF4, CLN5, TXLNA, MPRIP, SNRPC, MCM8,
FRK, TMEM182, RALB, TASOR, TMEM160, MTOR, E2F7, SIRPB2, CELSR1, EFCAB13, CD300H, USP53, AKAP5, CPLX1, NT5C, DCN, CEMP1, ZNHIT2, ABCB9, MAN2C1, ILK, STMN1, GSDMD, CTSA, TMEM121,
GFRA1, ZFP69B, BLTP3A, KCNS2, NHLRC4, ADGRD1, BIN3, INSRR, SLC27A5, IMPACT, ZNF829, DYRK1B, REEP4, TIPRL, ERFE, WDR48, DDAH1, NUP58, RYK, ETV6, ABRACL, ACOT11, RAB17, DEDD, CIITA,
SMC1B, RPS25, TOMM40, CUL7, TAOK3, ACTA2, MUC5B, POLR1D, FBXL16, KCNK5, IQGAP2, SMAD4, PRKAG1, CACNA2D1, TENT5C, SPNS3, ATP8B4, CCDC175, RINT1, LTO1, CHERP, TIMM17B, SP4, AK1, KCNE4,
TICAM1, RRAGC, MUSK, OCIAD2, ZNF235, SBDS, AGMAT, COQ10A, C3orf62, IL20, HYPK, CALCOCO2, GAS2L3, ASB4, DLGAP3, CNIH2, KCND1, RIMOC1, BRD3, EED, ANGPT1, PDE3B, FKBP10, RBFOX3, WDR82,
KLHL30, KRTAP4-6, RPS8, IQSEC1, HCFC1, DMBT1, ZNF395, STUB1, PSMC6, NAA38, PDCD6, PIGH, PHAF1, SMARCE1, BRD10, KLHL40, VEPH1, IL36R, ZNHIT6, TRAPPC3, SLC25A19, NABP1, PTK6, RTN2, COMMD5,
ZNF674, LRR1, SRSF1, HMGB2, LCN6, GLUD1, KLHL18, MED30, DNASE2, TLCD3A, MACIR, AUTS2, FXR2, GPC5, ZNF501, ZUP1, UBR2, ERBB2, DCTN1, AKNA, CDK11B, ZC3H7A, CDC16, RAB3A, MCMBP,
IL17B, AMIGO2, FAM171A2, SYNPO2, DNASE2B, STX3, PGBD2, TRANK1, ZNF77, SLC23A1, COPG1, KCTD9, NCOA2, ADAMTS6, CYSTM1, CCN4, UBE2C, PURA, SIX5, HMGN1, GINS1, RBBP8NL, ZNF141, GTF2IRD1, CTXN2,
TOR1A, CCNJL, PRPS1, SLC25A3, OSTF1, GOT1, PTPN6, MVK, SNRPF, JAG2, KLHL9, TMEM198, DCAF8, JPT1, POU2AF1, CHCHD1, RASAL2, PEX11G, SDR42E1, CAPN5, ZACN, TMEM39B, ZNF630, BBX, MFSD1,
CCDC170, ZNRF1, PGPEP1, ZKSCAN1, PTOV1, FAM110A, CDH2, EFNA1, RTKN2, SLC7A6, ANKAR, DCTPP1, HASPIN, TRPM5, BCL2L12, QTRT1, HADHB, SPESP1, KDM1A, IL15, TUBG2, C3AR1, UQCC5, DUSP18, GLT8D1,
MTIF3, ACP1, SNW1, SLC35A5, NTAQ1, ABTB2, ATP6V1G2-DDX39B, DCDC2, NTN5, EVPLL, KXD1, KDM4B, WDR24, SIX3, TRMT61A, FNIP1, EXOC3L2, MMP1, DTD2, PJA2, ZDHHC7, ZNF354C, ANKRD18A, TBC1D15, MTRFR,
EFCAB5, PPFIA3, ANK3, BIRC5, LTBP2, CIMAP1D, MTHFD2, GNG5, FANCI, C21orf58, GLB1, RGR, ARFIP2, STAT2, FBXO3, ATP5F1EP2, PPM1D, PLEKHG2, SLC35F5, PITPNB, EXOSC3, UBAC2, IFITM3, ABCB1, EZH2,
DNAJB5, PPIL6, PKN1, PSCA, BAG4, TIGD5, RAB14, TNFSF10, HACD3, RRP15, TTC39C, EIF2A, MAP3K5, SEC61A1, NUDCD3, H2BC21, TAF5L, FGFR3, TMEM52B, LXN, THAP2, CAPNS1, TBC1D8B, TNKS, GRXCR2,
IFI44L, GID8, NQO1, PCNP, SSTR5, LMO7, PLEKHN1, HSPB9, DBX2, ORAI3, SAMD4A, TRIP11, CRTC3, CERKL, DRC11L, NDOR1, GBX1, FBXW2, GIMAP8, PIK3R2, SHBG, CLK3, KIAA0825, CFAP73, SPTLC3,
LDLRAP1, CENPX, RO60, TGFB1I1, ACAD10, ST18, GDAP2, POGLUT1, TMBIM4, HIKESHI, KCTD18, SCIN, DLX3, B4GALT1, ALG12, NAT9, PRAF2, FAM120A, HEY1, RPL14, ZNF565, KCTD10, ABTB3, LSR, PFKFB4,
MEOX2, MYC, LRP2, FIS1, GABRB1, NEURL2, PRELID2, PDCD6IP, SF3B6, PSMD2, KIAA0586, HOMER2, TMCO5A, LTBP3, PSMA5, AOAH, IFT122, SUFU, TECR, GBP1, APOL3, ANXA2R, HSBP1L1, ZNF609, ZNF263,
RIF1, GTF3C3, OAT, CLTC, TTC14, UCN2, NHLRC1, EPB41L4B, ALK, C10orf143, POLR3K, GADD45A, NFYA, SLC35D1, VDR, IGSF9, SULT1A1, PET117, ARID1B, MFF, TMEM229B, BBS10, XRCC6, RASGRP3, MGARP,
TWIST2, METAP1, GPR78, VAT1L, TRMT10B, MSLN, ERRFI1, GBP3, ANKZF1, ODF2, NUFIP1, ANKRD6, POP5, PEX10, UNC80, C18orf63, SCUBE2, SOWAHB, DESI1, HAUS4, PMS2, LCE3D, IL13RA2, SLC9A4, DSCC1,
H6PD, VPS53, MORF4L1, NUP155, NARF, FLAD1, RPL38, PDSS1, MAP3K9, COPS8, PGF, ICA1L, MRPL17, C2CD4D, PLPP7, TEX261, CCDC146, NICOL1, SLC35G1, LCN15, JAKMIP1, FAM111A, STXBP4, PCCA, EDN2,
GOLIM4, NCAPH, PIAS1, EP400P1, ZNF335, MTF1, HEATR5A, PCMT1, POTEF, KIAA0319, CFAP54, FOXD3, GNAQ, ERH, GGCT, TNPO2, NDNF, MSRB2, ZNF792, LIX1L, HECTD1, CFAP221, WASHC2C, EPHA5, ATF3,
PILRA, ERMAP, MYG1, ANKRD36C, MCCC1, PTK2B, TRAF2, KRTAP5-11, ANAPC15, COPS7B, LDLRAD4, SREBF1, RBM22, SYNJ2BP, DEPDC1, RUSF1, UBXN4, DNAJC27, RAB2A, SOST, LIMD1, LOC102724159, ECI1, TRMT9B, CMTR1,
NME6, ANTKMT, ZNF823, ABHD1, GTF2I, WDPCP, SYCE1, RPS19, CCN6, ING1, GRM7, C2orf42, LRCH2, ZNF24, MYL6, AIG1, EAPP, WDR59, SLC27A4, ST6GAL2, LRRC73, ASH2L, CNOT7, BRAF, EFCAB14,
RMDN3, RP9, ZNF706, CFAP107, HABP2, INPPL1, TCF12, ZNF572, PDS5B, FOXF2, ASPSCR1, LRP5, SPRED2, ZFTRAF1, ZC3H4, RNF151, RFC4, ZNF418, SMIM31, KRT15, RBM48, SALL2, OLFM4, METAP1D, A2M,
NR1H2, KCNIP2, CSRP2, KANK2, ZNF621, PROZ, IGSF8, H2BC12, SLC45A2, TGFA, PDZD8, LAGE3, FAM184B, ATP5PB, WASHC4, HSF2, WWC1, MAP1A, G6PC3, ARFGAP2, GPAT4, ZBED1, INTS3, OGDH, MAPK11,
NARS2, ATP2C1, FGFBP2, LDLR, BCL6B, PROCR, RFC2, ECT2, FAM162A, ITGB3BP, HNRNPA1, ATAD3B, ARHGEF39, UBE2D4, PSMC1, GADL1, ZNF286A, NUTM1, CAMKMT, KIAA1549, CNNM1, CLSPN, NLRP12, PDE5A, SOX18,
PELO, RPE, MUTYH, MAEA, NRXN1, PCBD2, DUSP22, APOC2, ZNF793, H1-2, STRAP, HES1, CSTPP1, B4GALNT2, FZD6, NCAPD3, NRP2, TMED10, PITPNC1, EMX2, WWOX, OTUB2, TLN1, FGF13, FAM149B1,
KRT77, THEMIS, HGH1, ZBTB43, TERF2IP, HSD17B4, DCUN1D3, KLHDC9, ATG4B, IGF2BP2, GNAO1, MILR1, RNF10, SNX7, NEU1, COL4A1, CEP43, EXOC7, RABEPK, CORO1B, SNRNP27, HSPE1-MOB4, CXXC5, DNAJC14, SLC35A3,
RPS27A, GPR183, GPR180, RPL7, HNRNPA0, LINGO1, HACD2, TMEM210, NPB, ZBTB35, PEX11B, G2E3, SP2, USP8, DNMT3B, NDUFA9, HERC1, F8, MAP2K6, GDF9, IMP4, S100A6, MEPE, USP9X, WNT10A,
FBXO41, ATP1B3, GOLGA3, MSI2, OR1L3, GAL3ST1, CTPS1, PCDHGC5, APOA5, FASTKD5, NOL10, ABCC2, IRAK1, SLURP1, POLE, PRCP, ODAD3, IRS1, SSBP3, SLC35A1, CAND1, TTC28, TADA1, PHLDA3, SBSN,
HDAC9, MAN1B1, R3HDM4, TTC9, CD320, PLGRKT, RND1, MTMR12, YIF1A, KIF3A, CAMP, ZNF10, PLCD1, EDEM1, COX15, PDHB, HOXA3, CEP95, SMTN, KLC1, MSL1, LIN52, DYNLT4, GDPD5, NGLY1,
GMNC, PCGF2, GPR146, SOX30, CHAF1A, TOMM5, H1-0, DECR2, LZTS1, DOK6, THOC7, CTDSP2, SLC18B1, RAP2C, PLD3, TCAIM, TENT5A, BFAR, DNAH2, ZNF791, TTC31, SUPT5H, ZBTB10, CALCRL, RPSA,
GARIN2, GHRL, SLC16A4, ABI3, IL1RAP, PDPR, SLFN5, LARS1, JMJD6, RASAL1, CREBBP, PTPN9, DRC1, GPRIN3, SRRM1, LARP4B, ZFX, CSNK1G3, TSNARE1, BBOX1, CNNM2, TSNAX, C9orf43, HNRNPLL, RSL1D1,
CITED1, CNTROB, SLC31A2, ZNF670, IWS1, ACVR1B, DOCK10, FYN, PTCD2, SLC25A35, PF4V1, SLC12A8, LAMA3, POMT2, ELAC1, TES, LYPLAL1, RPTOR, ZNF532, TMUB1, CSTF2, ADGRA2, C22orf23, YIPF4, CBLN3,
GPX7, ERICH6, PEX12, GRIA4, FBLN1, WIPF1, ZNF236, TFRC, GOLGA7, HARS1, WNT10B, U2SURP, LYN, OSBPL3, BICC1, COQ8B, CYB5R4, RHEX, RAB27A, COL10A1, CILK1, MEI1, TFF3, SERPINB11, CCDC59,
CUX2, CCDC32, MEF2C, PLAUR, ZNF317, TERF2, RADX, PHIP, CENPH, EFTUD2, FEM1B, OIP5, TENM4, VPS29, FBXO15, TTC22, RASL10B, ERLIN2, OSBPL1A, THOP1, ITPA, SP1, PSIP1, CHI3L1, MINDY3,
DLC1, DLL3, ENO4, CHRNA9, KLRC1, CGGBP1, SENP3, AKAP7, CLMN, CA12, POLR3C, CHRNA1, NRL, TXNL4B, REPIN1, CLPX, ACOX1, TEX264, BUB1, MRPL28, CEP135, ARPC5, LEPROTL1, POLE4, TAF8,
AGPAT4, PFKM, MXRA8, HEBP1, METTL2B, POLR2J3, FAM216B, PYY, BOLA3, ALYREF, TEX10, RABGEF1, CHEK2, OR2T10, GMNN, NOTCH2, THAP11, MSANTD3, RBM5, WDR87, SLC29A3, LYRM7, ALDH1A3, C19orf47, CALCOCO1,
NUDT18, DHX8, RCE1, DCAF4, ZNF37A, GKN1, PRDX3, KLF5, PSMD4, MKLN1, RARG, UBE2M, ZBED5, KCTD14, BDNF, PDLIM5, GARIN5A, LRCH1, DERA, IL17RE, NAP1L3, ECSIT, RGP1, TGFB1, DLX2,
C9, ZNF773, SPRY4, P4HB, CAMSAP1, MYLK3, CENPV, SNRNP200, GSE1, MRPS33, DNM1L, NUDT4, MAP2K3, BLOC1S1, ETFRF1, OR52K1, COX5A, LPCAT4, STARD3, HDAC6, TPRG1L, ZNF784, ZNF121, TTC3, MIDN,
PHTF2, TIGD7, PRRT2, MOB1B, TMEM129, RABEP2, NDUFAF6, VASN, RBM10, SIRT7, PGLS, BMP2K, PEX11A, ZNF595, CD44, CLCN5, SFXN4, DTX3L, GASK1A, FILIP1, HSPA1A, CD300LG, RAB3IP, NKRF, GNAI2,
RIMKLB, PIP4K2A, TRIM55, CRKL, NUFIP2, PPP2R5C, SNX19, MIR9-1HG, TK2, WBP1, NANS, ARHGEF38, MTRES1, EHMT1, ZC3H11A, TTC38, CLIC1, EXOSC7, NTNG1, PSMB1, CYB561D2, CCDC69, SPACA6, HMOX1, PARP6,
C8orf88, HSPB6, TGDS, TOMM7, ZNF319, SLC7A1, CIAO2B, PER3, GPRC5C, AIFM2, BTN3A2, PCDH9, TMEM171, FBXO10, MYO5B, ERVMER34-1, SNTB2, MTERF4, RAB28, SGPP2, PIP, ALDH3B1, RBM6, NDUFA12, ZSCAN29,
CDH3, PRXL2C, SEC31B, SDHC, PADI4, DNAJB14, PCSK1, CHCHD2, STARD9, KIAA1191, DAG1, LOC440313, NREP, TRAPPC11, NTF3, SEH1L, CAPSL, MOCS2, KPTN, L3MBTL1, RGS14, RUNDC3A, MCEE, SPC24, EBLN2,
ASB1, CLMP, TMEM256, ZNF20, MINDY4, MFSD8, TMEM109, NEB, RGL1, ERCC8, BLOC1S5-TXNDC5, UBE2Q1, MMP7, EN1, C13orf46, ITPRIP, ZDHHC4, WDR46, AGAP2, SRGAP2, ELK3, PRKCA, DUSP7, PTGER1, GRM8,
FAM187A, TEP1, PRKAB2, UNC79, CIART, CD83, WDSUB1, TTF2, PHF12, RWDD1, DYM, MAOA, AKR1C3, TOE1, ALDH1A1, ZNF436, SYDE1, KRI1, MTERF3, RPS12, CEP20, TIPIN, CIMAP1B, AKR7A2, HMCN1,
NLRP1, C4BPB, PIK3R3, BTD, NR2C2, VAMP8, POLB, EMID1, ASAH1, TRIAP1, CCDC120, BST2, GGACT, CNTRL, STRN4, IL7R, PLBD2, RPP25L, NAALADL2, IGDCC3, VPS33B, RNF181, LRP1B, SND1, TRIM34,
SPMAP2, GYG1, SC5D, MORN5, CZIB, HYAL2, ZNF780B, ZNF749, CITED4, TRIP13, VPS37D, CMTM3, RPL36, DIMT1, RABEP1, HSBP1, POLE2, MRPL9, PASK, SAMM50, RAD9B, PALLD, SENP6, TRAK2, NOTCH2NLA,
LPCAT1, EIF3D, SLC60A2, UTP3, ZNF292, TMEM244, ATAD5, MT2A, SLC25A53, CEP295NL, KIF26B, LMTK3, ZIC2, HENMT1, TBX10, TALDO1, KRABD4, MACF1, DTX1, MTSS1, CFAP298, TEX48, RUVBL2, ANKRD36, CDC42BPG,
GOLGA2, ESYT2, RAB22A, RBIS, EML6, KDM5B, CHST1, H1-5, DLX1, TENM3, NAXD, CERT1, OPA3, BLOC1S6, PRR14L, TINAGL1, LRRC1, TRAF1, AGBL2, THEM4, SPSB4, IL6ST, SLC25A17, CCDC110, TBL2,
MED4, AKAP11, SYS1-DBNDD2, SLC39A2, MOGS, RNF212B, RAB19, RSPO3, HSP90AA1, ANKDD1A, FRY, MBLAC2, PACC1, BEX3, ARL2-SNX15, ITGB3, UBE2L6, SLC4A1AP, ARL14EPL, ARL5A, TNC, BPIFB2, TANC1, WNT2B, SEMA3D,
TAF1A, TARS1, LIPA, NFKBIZ, CDC42EP4, PAN2, FHAD1, THBD, DLG4, AGA, CTXN3, CNOT8, STAT4, PIP4K2C, CACNB2, EFNB2, METTL14, ORC4, FAM20A, PRAG1, DUSP2, CYB5R5, RARRES1, GATA2, PITPNA,
COPB1, ASB8, RDH14, DNAAF19, RBPJ, SCARF2, OGT, CCZ1B, PLEKHA4, ICOS, ZNF431, NFKB1, MRPL32, ECH1, SEPTIN11, PKD1L2, ATP5PD, MAMSTR, PTPN18, CCDC90B, CPTP, PDGFRB, RANBP10, ZNF234, TTYH2,
FGFR1OP2, ZSCAN25, BPI, MAN1C1, OPTN, TEX14, SAMD10, NUP85, GTF2E2, OR10S1, BZW1, CHCHD5, MANF, EDNRB, DNAH6, MTHFSD, SNX18, SLC35G2, ZBTB5, BASP1, QTMAN, HOXC9, MARK4, NT5C3B, WDR13,
RFLNA, TSEN2, ZNF250, P2RY12, USP39, TAF12, RPL7A, GNL3L, SMC3, APOL1, DPT, KLF3, BHLHE23, HMGB1, ZNF785, ARHGEF2, ISL2, SLC35F2, DTL, TRAPPC13, NFATC1, NTHL1, ZC3H13, ANXA4, SLAIN2,
ZBTB39, COL16A1, ADAT2, FSCN1, FIG4, MRPS12, ZNF589, NNMT, NCK2, TRIM26, FOXE1, DOK7, TYRP1, SYNGR3, NEURL3, ALS2CL, SLC41A2, PDZK1IP1, SUV39H2, PDAP1, FCRL6, DPP4, BCR, H2AC7, UAP1,
NDUFS7, CADPS, PPA1, GMPS, MYL9, DISP3, NVL, RPS6KC1, DR1, MMP16, NOL8, ARL13B, ARHGAP5, SNX6, CYLD, ABCA1, KDM2A, ZFP62, CHML, ADAMTS3, TIAM2, POP4, FAM8A1, YIPF1, IFT20,
SMC6, XKR6, FDX2, SYNGR1, RPS15, GPRIN1, PPA2, UBE2V2, RAB13, TBX6, ARID4A, COLGALT1, MAGEH1, PLD1, EDN3, DUSP6, KLHDC2, PCDHA7, LCN8, SRRT, NAALADL1, UGT3A2, HNRNPUL2-BSCL2, KYAT3, IMPDH2,
C2orf76, MAPK3, LAMTOR5, DRP2, C15orf62, RNF126, INSIG2, ZNF613, RAB21, GAS2, SNX5, HPF1, PMF1, BAIAP2, XKR9, DYNLRB1, OAZ2, TYW1B, NOP14, HNF4G, PXDC1, PFDN5, HAGH, CCN5, TRAJ7,
KCTD17, EEIG2, AP5M1, NUP43, PSMB2, SH3BGRL, ZNF282, ZNF592, MAFG, COL6A2, C9orf85, MFAP5, MICAL1, YPEL2, SOCS2, ENG, NFKBIB, USP13, COLQ, SLC1A3, GRK6, SLC25A32, TOR4A, RCAN3, ANKRD39,
CGN, SERPINA6, RPS13, PGM2L1, SASH1, KRT17, CXCL5, PKIG, MED27, LUC7L3, BLOC1S4, CENPT, ACOXL, MMADHC, LRRC25, THTPA, RALBP1, UBTD1, NRSN2, MC1R, PIK3R4, SYSRN, BRD2, CMSS1, ASTL,
DAO, PLA2G15, STAT5A, LIN9, KCTD6, COQ5, ALDH7A1, ZMAT3, ZNF624, CEBPZ, INSYN2A, SLURP2, TNS3, PTAR1, CEP57, SURF6, EMP3, MRNIP, SCAF11, SETD4, ACAA1, BTBD8, PROKR1, C1orf35, VAMP2,
ATP5ME, ST8SIA6, DDR2, LGALS8, HTRA2, RER1, SGSM3, SNAPC5, APEX2, PLAC1, ABLIM2, CYFIP1, FBXO38, SREBF2, DNAJB2, VDAC1, HSPB8, ANKS1A, PTRH2, KMT2B, KDM2B, SPINT1, SAMD12, EXOSC8, VPS26B,
RHPN1, CHD3, EPRS1, SPHKAP, TSLIG3A, LONP2, PIGL, SMIM15, RANBP6, CAVIN4, TOMM20L, BRK1, NR1D1, NDUFS6, ANKDD1B, EGR2, SKI, PTPRK, CEACAM1, SIMC1, MYRIP, SRA1, HAS1, NAA25, TMEM63C,
CHCHD7, PGBD1, SLC17A5, H2BC14, NIF3L1, LGALS12, C11orf68, TRIM33, SPAG17, SATB2, ZNF610, ZNF502, NHS, RNF149, KLHL3, SAMD14, ABLIM1, POU2F2, TMEM273, VPS13C, TMEM272, PYGM, RIOK2, HEXB, HOOK2,
SPATA20, APBB1IP, LAMA1, AGT, SENP1, LMCD1, NEXN, XPO5, KRTCAP2, CRK, CIAPIN1, TRIM35, CDK15, LYSMD1, ZNF362, WEE1, POLR2E, CD2BP2, POMGNT1, LZTR1, ENY2, TFEB, TTC7B, NDUFA13, ASPG,
RTN3, FGB, RIMS3, AP2M1, PSMA3, ATP10A, C19orf25, TCF25, DEXI, KCNH2, SIN3B, SRI, SEPSECS, ANP32A, NFKBIA, CLP1, SH2D4B, WDR45, TSLIG3B, DENND5B, P3H2, UCKL1, TBCE, ZBTB17, FZR1,
MCF2L, NDUFS3, NCBP2AS2, LRRIQ4, DEPDC5, VSNL1, SH3KBP1, ERCC3, TCEAL9, UHRF2, C2CD2, SEC11A, ARMC2, DEFB132, TCP11L1, RAD51C, TM2D1, BTN3A1, METRN, ISLR2, PLEKHG7, TTLL1, ZNF615, SP110, ZNF101,
PRDM4, DCLK1, LGALSL, ZMYND15, GAN, GGTLC1, PSMF1, STX5, KDM4D, DCD, PXDNL, FASTKD4, LAMTOR2, FBXL3, NLGN4X, SH2D2A, NET1, LONRF1, PIBF1, AGXT, RRM1, WDR7, CEP44, PRKAR1A, MFAP4,
PTDSS1, COMMD9, NEURL1, CXCL1, MON1A, SULT6B1, FAM43B, WNT4, ALDH16A1, SHMT1, S100A4, CKLF, WDR54, SUOX, ZNF827, DHCR24, AQR, TAB3, CACNB3, COL4A3, HAUS3, MIMS2, CDC20, SAC3D1, ATP6V1A,
NXT1, E2F6, TAGLN, CCDC142, ALKBH4, PANO1, THAP3, NBPF12, ZNF407, CTR9, ERCC4, CD37, SULT1A2, RNF135, PPP2R5D, IZUMO1, SRP54, VEZT, GALNT10, BAZ2B, FDX1, HEMK1, ALDH4A1, ZC2HC1C, TSC1,
SENP3-EIF4A1, TNFRSF10B, TSPAN14, GLOD5, DNAAF5, AQP5, ZNF444, ERBB4, C5orf63, CCDC66, EBF2, CHGB, CARNMT1, FKRP, NDUFA2, SYDE2, ADORA2B, ZIC4, COL7A1, CCT7, TPD52L2, PLEKHB2, APOBEC3B, DNAJB4, SF3A3,
LMBR1, BCOR, GPR82, GLRB, ZNF34, TANGO2, PGGHG, SACK1B, GSTA3, PPEF2, ANKRD13C-DT, IMPA2, PCDHA8, ZNF286B, CFAP157, TRIM16, CLCNKA, RTL8A, RSPH6A, SRM, GAB1, ROBO2, ALG11, MRPS2, AP4B1,
KAT8, BCL9, OSER1, STIP1, CGB1, ARG2, EXPH5, LMO2, TMEM117, MTAP, RRM2, RHOA, NPHP1, GLYCTK, GRIP1, TMEM119, ENPP4, RANBP1, MAVS, MEIS1, TP53BP2, ZNF813, SUDS3, MIA2, NOAZFP,
SLC22A31, SERPINB2, DACT3, PAQR8, EHHADH, PLA2G4B, TANGO6, RPAP2, CPEB1, FOXG1, IL22RA1, DYRK1A, HYAL4, NCOA1, LIPE, MED6, AKAP8L, MRPL24, POMP, FAM120C, RBM4, COL8A1, MTA1, DHX58, FGF5,
MED28, TNFSF11, FNBP1L, TSPAN4, MMP25, BRCC3, ING4, CBX4, SORBS3, RNF115, DNAJC3, CCDC186, HOPX, C9orf50, TMEM237, BROX, CFAP99, ETNPPL, ALMS1, ERGIC3, GSTM2, PVR, SCRN3, AGBL5, MMP19,
MRPL34, NUDT17, CST9, CACFD1, IL23R, TOR1AIP1, CIT, KCNG1, TMED2, KIF18A, MSTO1, WARS1, MRPL18, ORC6, CISD1, PIGC, TMEM181, NR2C2AP, TOMM40L, KIFC2, GEMIN4, ZNF334, MAPK8, PRRC1, CSTF3,
LIN7B, BMP8B, TBC1D10C, LZIC, TTC39B, VPS39, SBNO1, CDC25C, RBL1, HS6ST3, ARHGAP22, S100A16, P2RY6, PXT1, ZBED2, SLC34A1, ULBP2, STARD13, PUM2, BPIFB1, CLN8, KNL1, PLEKHA1, LIFR, LYPD1,
NALCN, ATP2A1, SEMA7A, TRAM1, RBSN, DIRAS3, F3, RNF215, KIZ, RAP1B, GAD1, TPK1, LRRC8D, SLIRP, CPB1, VEGFC, GFI1B, TIGD1, ZNF581, KCTD15, ZWILCH, SLC2A14, KCNC3, IFT172, CTSV,
CKLF-CMTM1, TMEM239, CBL, OGFOD2, CPM, EIF3K, CARS1, RCBTB2, PREX1, RBM25, EIF4G1, GLIS1, NCBP2, RND2, GPR156, C18orf21, GLRX5, HDX, SLC25A38, PHLDB3, USP14, SEC23A, TMEM200B, CHM, CCT6B,
WWTR1, GARIN3, SCAPER, EYS, LITAF, XPNPEP2, GPATCH2, CEP162, NOM1, RABGAP1L, TMEM147, MINK1, CCT4, AP1G1, NOL9, UFSP1, ZFP2, STAT1, METTL13, FHIP1B, SLC37A3, CCDC93, PRMT9, APBA1, CDK1,
PPARD, ALG1L1P, EIF1AY, AIRIM, SAMD9, ZNF567, OGFR, GRB2, ZBTB14, VDAC2, HADHA, NDC1, NDUFA11, PTK2, ARL6IP4, SMIM1, ALDH6A1, BYSL, HOXC10, DGAT2L6, SELENOH, ORC1, PBX3, SATB1, IDUA,
PER1, KDM8, DYNLRB2, NT5C3A, PPP1R3D, SLIT2, POGZ, TMED9, OTX1, IVL, ALPK1, SEC22A, SETD6, CEBPZOS, ZNF580, GPER1, C6orf89, SAE1, DCAF1, UBA6, TRAP1, CENATAC, CRELD2, CLDN6, EIF2D,
SLC25A21, EVI5, AANAT, ZNF224, NELL1, ZNF805, SUGP1, ZC3HAV1L, ZNF22, KCNMB1, TMEM248, C1R, TMEM138, PDK3, METTL18, CALR, DNA2, GNG12, PIERCE1, B4GALT7, CLNK, SH2D3C, CALD1, ARRB2, SAMD5,
RAB8B, PALB2, ZBED10P, CALHM4, TECPR2, SPRY2, BIRC6, RBP1, WRN, EDC4, CMTM4, ZNF548, ARRDC3, MCM2, APLN, TPM4, KDELR3, ELMO2, UQCR10, STK24, FANCC, MAPKBP1, ATP5PF, STMP1, ZNF614,
SMURF2, EIF2AK1, ZNF345, EID1, INSIG1, ARHGAP31, FHOD1, PSMG1, TRPV4, SMAP1, TIGD6, RGS16, PUF60, PCIF1, SAMD11, RAB9B, ATF4, REEP5, ATXN3L, RNPEP, NUCB2, SLC66A1, EEA1, ZKSCAN8, GNAI1,
ZNF879, GTF2F2, IPO4, ATF7, VNN2, OPLAH, CLPTM1L, ATP5PO, CXorf38, CNR1, FCGR2A, PDE1B, PCED1A, MIEN1, ISCU, MB21D2, GRIN2C, SLC3A2, TULP4, KCNMA1, SNX4, ISG20, PGBD3, TMEM107, ELK4,
SLC22A17, FBXL9P, TXLNB, BCCIP, CYP2R1, YBX1, REG1B, KCNN1, LRTOMT, PCDHGA7, PPIE, CPSF2, ARAP1, VAMP3, SYN1, KIAA0232, RAD9A, COL27A1, TBL1X, FBXO8, PLXNA4, VWA3A, ETS2, PRKN, SMYD4,
SF3B2, CNOT1, SLC75A1, WIZ, POLH, SUSD3, TBCD, ZC3H12B, SP6, ABTB1, EIF4ENIF1, MROH1, SLC39A13, JAK3, ONECUT1, APBA2, COPE, ZNF816, PM20D1, MPZL3, PTGDR, CDV3, BRPF1, RASGEF1B, SCD,
TIMP2, YIPF3, SFMBT2, FGF1, TRNAU1AP, SSB, TRAPPC8, HOXC6, MYO9B, PMPCA, TMEM38A, CATSPER1, ATP5MF, FAM9B, ARMC9, INSM2, CDK14, H2BC17, WDR5B, CRACR2A, H1-4, MX1, H1-10, OR51D1, METTL15,
UACA, ZZEF1, SLC2A4RG, STX12, LYSMD2, LATS1, SPATA6, TPST2, C16orf86, BIVM-ERCC5, TEKT3, PANK2, VCL, CNGA3, GNB1, SELENOS, KRTAP2-3, ENO3, SNX8, CORO1A, ARFGEF2, ABITRAM, TMTC3, CALY, ASB7,
NRG3, HSP90B1, SERPINB9, KLHL29, WDR47, SLC23A3, NAF1, STK4, PGM2, ELP3, UBE2D1, SYCP2, EID3, COL13A1, RBFOX2, NOP16, RANGRF, COPS5, TREX2, TEC, RELL1, RPL36AL, ATP6V1E1, RGS17, ARAP2,
SACS, MYO5C, NMT2, IFI16, NPDC1, COP1, KANSL3, ARFGAP3, CETN3, PPM1J, BCL9L, KITLG, B4GALT2, CFL1, DRD1, DYNLL2, KCTD1, PABIR3, DLD, SOS2, TIMELESS, SACK1G, ABHD17C, ATP8B1, ZCWPW1,
SASS6, CABLES2, ELMOD2, MXD3, PKD2, PNPO, IFIT5, SECISBP2, LYL1, MPC2, CCNC, PPP1R16A, CASP8, EIPR1, UVRAG, SRRM5, DPF1, SLC28A1, RAVER2, CCN3, TET1, ARIH1, ARK2C, RGS12, BUD23,
CDC23, GNAI3, SOX8, MCOLN2, ITGB1, SOD1, SRF, EXO5, SFR1, TATDN2, PPIB, ICA1, JOSD2, NDRG1, TMED5, GUK1, LYSET, TLN2, METTL25, STARD3NL, SOWAHA, GPR137, HES4, PAK3, LAMB4,
FBF1, CAPN11, CTTNBP2NL, MAGIX, ZEB1, CCDC40, TRIM13, ANKRD13A, C5orf24, ATG4D, LIMK2, TLR3, KLRD1, SHMT2, PABPC1L, ZSCAN32, ZNF74, TRIP6, SLC24A3, ETF1, HSPA13, WDR12, SEC16A, FBXO6, STK36,
ATP11A, CLDN12, MZT1, GNPDA2, ERVK3-1, SEMA6B, FGF21, TMEM94, SLC25A45, RPL29, PIP5K1A, DGKE, FAM219B, CLCA1, SETD7, CCAR1, XIAP, LBHD1, B3GALT2, PAG1, NUDT5, RBBP9, GPSM2, LRP10, PIK3CA,
NDUFS2, MANBA, SLC60A1, STX1A, CT62, CES4A, ECPAS, KLHL8, EXOSC6, UBE2B, SFPQ, UQCRC2, FAM151A, NOL12, GPR162, CD274, UQCC3, STEAP1B, IL17RA, MARVELD1, ELOA, TEAD2, RTEL1, SIRPA, GABBR1,
RAMP1, BTF3, THRSP, FHIP2A, TNKS2, CHMP6, STIL, ZDHHC24, ZNF641, USP34, COX16, USP38, FOXRED1, PTPRS, CDC40, HS3ST3A1, ZNF300, SIN3A, SPNS2, WDR37, TRIM23, SCG3, RFNG, NCDN, GTF3A,
ETV2, VKORC1L1, SDCCAG8, SHCBP1, LMOD1, KLF16, GRIK4, MCM3AP, TRMT44, HMBOX1, EIF3I, MYO5A, NME5, TIMM22, OTUD4, CDK4, GAS2L1, ZNF550, IRF2BPL, ARHGAP10, BATF3, GNLY, IRGQ, FOS, MAN2A2,
VGLL3, STXBP5L, GINS2, FAM163B, LBH, CTNNAL1, DCT, SART3, PHACTR4, ARID5B, IRAK1BP1, PICK1, NOP9, SESN1, PTBP2, RASA4, PLIN4, PIGA, GMPR2, H2AZ2, TMEM234, MPZL2, HOXB5, ISYNA1, STON1,
RTL8B, CPSF3, MYBL2, P2RY2, EEPD1, STATH, PITPNM1, CCDC57, PRKCD, MISP3, IGLV10-54, SERINC1, CTBS, SPINK2, CD63, BANK1, ZNF713, PCOLCE, POLR3E, XRCC3, CCDC15, TONSL, TSEN54, GNPDA1, AGPAT1,
EVC2, ANKRD52, MC4R, TOMM34, VSIG10L, QARS1, FBH1, CEP68, CFAP69, COMT, EDN1, AQP11, LRRC37A3, SFT2D3, ARL6IP1, EZR, C3orf80, ZCCHC14, CLDN3, IFNGR1, CASS4, GPHN, MSC, CFAP65, NEK9,
C1GALT1C1L, OFD1, CHLSN, BANP, DGKI, PKDCC, DDX50, CEP131, COL4A4, CBLL1, PTGES, MIF4GD, NUP133, DIAPH2, NDE1, AKAP1, CARHSP1, GLUL, TMEM98, TTC32, SIX1, PITRM1, TSPAN16, SCARA3, MED9,
RRP1B, HM13, KAT5, DTD1, EGFR, TMEM35B, FXYD5, TAPT1, DYNLT1, HPCAL1, NTMT1, MR1, NCALD, RPS28, TSPAN10, SSC4D, MEGF10, GLDN, CCND3, AEBP2, XPO1, EI24, RBAK, UBP1, DCPH1,
RPA1, XPNPEP1, UQCC1, RIDA, RPL41, FITM2, ULK4, BCAS3, NT5DC1, CEP55, KLHDC8B, TMEM82, NME2, RAD1, SFXN5, STARD4, CNOT6L, ALDH3A2, RFX7, CUX1, PDIA5, TOGARAM1, PROC, SLC37A1, SMARCC2
